# ureteric bud development

Organism: Bos taurus
Source: Gene Ontology annotations
Aspect: biological process
Evidence codes: IEA electronic annotation; ISS sequence or structural similarity

The process whose specific outcome is the progression of the ureteric bud over time, from its formation to the mature structure.

Genes annotated directly (1):
- TCF21 (transcription factor 21): involved in, ISS

Genes annotated directly: involved in, IEA (14):
A0AAF6ZDH4, SMAD3, SMAD5, ROBO2, OSR1, SMAD1, BMP7, TGFB1, CER1, EPCAM, SMAD2, SMAD7, ARG2, CRLF1

Further genes annotated to more specific terms (17):
FGF1, FOXJ1, FGF2, CALB1, GATA3, HES1, CITED1, TMEM59L, NOG, BMP4, HOXA11, HS3ST3B1, GREM1, HS3ST3A1, GPC3, PAX2, WT1

Identifier: GO:0001657
Parent terms: is a mesonephric tubule development
Child terms with annotated genes: metanephric part of ureteric bud development (2); ureteric bud morphogenesis (15); mesenchymal cell proliferation involved in ureteric bud development (1)
